# somatic gonad primordium development defective

Organism: Caenorhabditis elegans
Source: WormBase phenotype annotations

The developmental progression of the set of precursor cells that later give rise to the somatic tissues of the gonadal tract is impaired (Wormatlas).

Genes whose perturbation gives this phenotype (4):
- gon-1 (A disintegrin and metalloproteinase with thrombospondin motifs gon-1;Peptidase M12B domain-containing protein): (allele) WB:WBVar00143863
- hnd-1 (Hand transcription factor 1): (RNAi) WBPaper00006002
- pop-1 (Protein pop-1): (allele) WBPaper00005116
- tra-1 (Sex-determining transformer protein 1): (allele) WBPaper00031485

Identifier: WBPhenotype:0000400
Parent terms: is a somatic gonad development variant
